Relations of Homo sapiens CHST7 in MSigDB transcription factor motif sets, through Pathway Commons

CHST7 has its expression controlled by CEBPA; POU3F2; TEF.